microRNA set: protein-containing complex assembly (GO:0065003)
Species: Homo sapiens
Database: miEAA, GO Annotations indirect mature

microRNAs (1527):
hsa-miR-1305 hsa-miR-6771-3p hsa-miR-384 hsa-miR-181b-5p hsa-miR-4510 hsa-miR-1286 hsa-miR-3163 hsa-miR-514b-3p hsa-miR-6730-3p hsa-miR-6747-5p hsa-miR-1288-3p hsa-miR-296-3p hsa-miR-3689b-3p hsa-miR-1275 hsa-miR-96-3p hsa-miR-6871-3p hsa-miR-125b-5p hsa-miR-6741-3p hsa-miR-8057 hsa-miR-6715b-5p hsa-miR-5189-3p hsa-miR-6129 hsa-miR-4742-5p hsa-let-7d-5p hsa-miR-3916
hsa-miR-6870-5p hsa-miR-4301 hsa-miR-760 hsa-miR-373-3p hsa-miR-145-5p hsa-miR-3614-5p hsa-miR-5585-5p hsa-miR-137-3p hsa-miR-4798-3p hsa-miR-187-5p hsa-miR-6758-5p hsa-miR-6778-3p hsa-miR-5004-5p hsa-miR-876-5p hsa-miR-3150a-3p hsa-miR-6811-3p hsa-miR-30b-5p hsa-miR-876-3p hsa-miR-548aw hsa-miR-935 hsa-miR-6884-5p hsa-miR-27b-3p hsa-miR-892b hsa-miR-889-5p hsa-miR-5092
hsa-miR-5702 hsa-miR-8079 hsa-miR-3155b hsa-miR-10a-3p hsa-miR-6508-5p hsa-miR-5187-5p hsa-miR-6834-5p hsa-miR-144-3p hsa-miR-4306 hsa-miR-4649-5p hsa-miR-4770 hsa-miR-93-5p hsa-miR-4436b-3p hsa-miR-4688 hsa-miR-4471 hsa-miR-550b-3p hsa-miR-4257 hsa-miR-484 hsa-miR-6805-3p hsa-miR-4698 hsa-miR-3646 hsa-miR-513b-3p hsa-miR-30a-5p hsa-miR-3198 hsa-miR-363-5p
hsa-miR-19b-1-5p hsa-miR-4722-3p hsa-miR-365b-5p hsa-miR-548am-3p hsa-miR-6721-5p hsa-miR-6772-3p hsa-miR-4784 hsa-miR-1291 hsa-miR-486-5p hsa-miR-4448 hsa-miR-15a-5p hsa-miR-1237-5p hsa-miR-6735-5p hsa-miR-425-5p hsa-miR-4434 hsa-miR-143-5p hsa-miR-6819-5p hsa-miR-619-5p hsa-miR-26a-2-3p hsa-miR-3622b-5p hsa-miR-3169 hsa-miR-186-5p hsa-miR-1292-5p hsa-miR-7151-3p hsa-miR-1257
hsa-miR-6888-5p hsa-miR-346 hsa-miR-1827 hsa-miR-4713-5p hsa-miR-6761-5p hsa-miR-4272 hsa-miR-136-5p hsa-miR-6506-5p hsa-miR-5590-3p hsa-miR-3975 hsa-miR-620 hsa-miR-1226-3p hsa-miR-15b-5p hsa-miR-6853-3p hsa-miR-3074-3p hsa-miR-548s hsa-miR-6893-5p hsa-let-7f-1-3p hsa-miR-19b-3p hsa-miR-3153 hsa-miR-580-3p hsa-miR-519d-3p hsa-miR-6729-3p hsa-miR-548ay-5p hsa-miR-3919
hsa-miR-5088-3p hsa-miR-448 hsa-miR-4526 hsa-miR-26a-5p hsa-miR-8064 hsa-miR-1200 hsa-miR-520e-3p hsa-miR-216b-5p hsa-miR-142-5p hsa-miR-1470 hsa-miR-660-3p hsa-miR-5584-5p hsa-miR-8077 hsa-miR-6757-3p hsa-miR-2861 hsa-miR-6871-5p hsa-miR-4789-5p hsa-miR-6742-3p hsa-miR-221-3p hsa-miR-6828-5p hsa-miR-3124-3p hsa-miR-6808-3p hsa-miR-8076 hsa-miR-4486 hsa-miR-4308
hsa-miR-3167 hsa-miR-6850-3p hsa-miR-362-3p hsa-miR-138-2-3p hsa-miR-548y hsa-miR-496 hsa-miR-339-5p hsa-miR-3150b-3p hsa-miR-372-3p hsa-miR-657 hsa-miR-6895-3p hsa-miR-4309 hsa-miR-1264 hsa-miR-3652 hsa-miR-4279 hsa-miR-2114-5p hsa-miR-6510-3p hsa-miR-548c-5p hsa-miR-6894-5p hsa-miR-1261 hsa-miR-5186 hsa-miR-5585-3p hsa-miR-802 hsa-miR-6750-3p hsa-miR-450b-5p
hsa-miR-297 hsa-miR-3116 hsa-miR-4668-5p hsa-miR-4507 hsa-miR-4726-5p hsa-miR-3127-5p hsa-miR-4260 hsa-miR-4768-3p hsa-miR-4775 hsa-miR-6894-3p hsa-miR-7847-3p hsa-miR-548aj-5p hsa-miR-4498 hsa-miR-1295a hsa-miR-4311 hsa-miR-410-3p hsa-miR-2467-3p hsa-miR-548ah-5p hsa-miR-4677-5p hsa-miR-335-3p hsa-let-7e-5p hsa-miR-4667-3p hsa-miR-6739-3p hsa-miR-6780b-5p hsa-miR-205-5p
hsa-let-7b-3p hsa-miR-548av-5p hsa-miR-16-5p hsa-miR-4291 hsa-miR-628-3p hsa-miR-4516 hsa-miR-4657 hsa-miR-224-3p hsa-miR-2909 hsa-miR-517-5p hsa-miR-4302 hsa-miR-211-5p hsa-miR-4771 hsa-miR-5190 hsa-miR-4270 hsa-miR-6786-3p hsa-miR-299-3p hsa-miR-4699-3p hsa-miR-552-5p hsa-miR-5706 hsa-miR-330-3p hsa-miR-4274 hsa-miR-1205 hsa-miR-146a-5p hsa-miR-126-5p
hsa-miR-8056 hsa-miR-432-3p hsa-miR-4661-3p hsa-miR-4793-5p hsa-miR-4789-3p hsa-miR-197-3p hsa-miR-550b-2-5p hsa-miR-3614-3p hsa-miR-4778-5p hsa-miR-125a-5p hsa-miR-216b-3p hsa-miR-488-5p hsa-miR-618 hsa-miR-4747-3p hsa-miR-155-3p hsa-miR-154-3p hsa-miR-140-5p hsa-miR-6855-5p hsa-miR-4497 hsa-miR-875-3p hsa-miR-6882-5p hsa-miR-4295 hsa-miR-6795-5p hsa-miR-3613-3p hsa-miR-130b-5p
hsa-miR-374c-3p hsa-miR-548c-3p hsa-miR-548an hsa-miR-6124 hsa-miR-526b-3p hsa-miR-512-3p hsa-miR-5590-5p hsa-miR-222-3p hsa-miR-4664-3p hsa-miR-3672 hsa-miR-485-5p hsa-miR-182-5p hsa-miR-409-3p hsa-miR-3622b-3p hsa-miR-5001-5p hsa-miR-520c-3p hsa-miR-6502-3p hsa-miR-491-5p hsa-miR-6818-3p hsa-miR-4425 hsa-miR-30d-3p hsa-miR-4464 hsa-miR-4282 hsa-miR-1914-5p hsa-miR-1224-5p
hsa-miR-3685 hsa-miR-3973 hsa-miR-6844 hsa-miR-6720-3p hsa-miR-5093 hsa-miR-4753-3p hsa-miR-371a-5p hsa-let-7b-5p hsa-miR-6730-5p hsa-miR-380-3p hsa-miR-4780 hsa-miR-6512-3p hsa-miR-487a-5p hsa-miR-195-5p hsa-miR-7110-3p hsa-miR-548w hsa-miR-199a-3p hsa-miR-26b-5p hsa-miR-552-3p hsa-miR-8052 hsa-miR-921 hsa-miR-4445-3p hsa-miR-4778-3p hsa-miR-4465 hsa-miR-216a-5p
hsa-miR-6846-5p hsa-miR-5698 hsa-miR-548b-5p hsa-miR-515-5p hsa-miR-5695 hsa-miR-574-5p hsa-miR-613 hsa-miR-3138 hsa-miR-142-3p hsa-miR-518a-5p hsa-miR-519d-5p hsa-miR-548a-5p hsa-miR-6758-3p hsa-miR-6738-5p hsa-miR-3911 hsa-miR-130a-3p hsa-miR-1910-5p hsa-miR-4795-5p hsa-miR-4668-3p hsa-miR-641 hsa-miR-133b hsa-miR-124-3p hsa-miR-548l hsa-miR-6074 hsa-miR-302c-5p
hsa-miR-1229-3p hsa-miR-517a-3p hsa-miR-6893-3p hsa-miR-6832-3p hsa-miR-6783-3p hsa-miR-6825-5p hsa-miR-3714 hsa-miR-148a-3p hsa-miR-363-3p hsa-miR-200a-5p hsa-miR-372-5p hsa-miR-4314 hsa-miR-4708-5p hsa-miR-4660 hsa-miR-3155a hsa-miR-4266 hsa-miR-6751-5p hsa-miR-1289 hsa-miR-4693-3p hsa-miR-4777-5p hsa-miR-1252-5p hsa-miR-4268 hsa-miR-6833-3p hsa-miR-6134 hsa-miR-7158-5p
hsa-miR-1184 hsa-miR-3690 hsa-miR-370-3p hsa-miR-1307-3p hsa-miR-4289 hsa-miR-502-5p hsa-miR-203b-3p hsa-miR-16-1-3p hsa-miR-4470 hsa-miR-7843-3p hsa-miR-3158-5p hsa-miR-4495 hsa-miR-6842-5p hsa-miR-9-3p hsa-miR-10b-5p hsa-miR-941 hsa-miR-658 hsa-miR-3682-3p hsa-miR-4760-3p hsa-miR-1233-3p hsa-miR-338-5p hsa-miR-6849-3p hsa-miR-548ax hsa-miR-4765 hsa-miR-676-5p
hsa-miR-6804-3p hsa-miR-6862-5p hsa-miR-513a-5p hsa-miR-371b-5p hsa-miR-4488 hsa-miR-5584-3p hsa-miR-374b-3p hsa-miR-378g hsa-miR-3689d hsa-miR-4801 hsa-miR-527 hsa-miR-342-3p hsa-miR-510-3p hsa-miR-6788-5p hsa-miR-518e-5p hsa-miR-873-5p hsa-miR-6831-5p hsa-miR-6822-3p hsa-miR-194-3p hsa-miR-6879-5p hsa-miR-3170 hsa-miR-192-5p hsa-miR-4690-3p hsa-miR-1246 hsa-miR-6719-3p
hsa-miR-2355-5p hsa-miR-8485 hsa-miR-6856-5p hsa-miR-30d-5p hsa-miR-1284 hsa-miR-940 hsa-miR-3184-3p hsa-miR-323a-3p hsa-miR-5587-3p hsa-miR-885-5p hsa-miR-5588-5p hsa-miR-181d-5p hsa-miR-4325 hsa-miR-5586-5p hsa-miR-6885-3p hsa-miR-8071 hsa-miR-1278 hsa-miR-548ar-5p hsa-miR-4524a-5p hsa-miR-4675 hsa-miR-1976 hsa-miR-4717-5p hsa-miR-106a-3p hsa-miR-6751-3p hsa-miR-3688-5p
hsa-miR-301b-3p hsa-miR-6766-3p hsa-miR-5692c hsa-miR-22-3p hsa-miR-6734-3p hsa-miR-3940-5p hsa-miR-3944-5p hsa-miR-6895-5p hsa-miR-2278 hsa-miR-1182 hsa-miR-5694 hsa-miR-708-5p hsa-miR-1178-5p hsa-miR-4682 hsa-miR-214-3p hsa-miR-320c hsa-miR-3942-3p hsa-miR-369-3p hsa-miR-4515 hsa-miR-302b-3p hsa-miR-3117-5p hsa-miR-2681-5p hsa-miR-5682 hsa-miR-503-3p hsa-miR-18b-5p
hsa-miR-21-5p hsa-miR-6780a-3p hsa-miR-548h-5p hsa-miR-6729-5p hsa-miR-361-3p hsa-miR-4740-5p hsa-miR-1251-5p hsa-miR-409-5p hsa-miR-590-3p hsa-miR-2276-3p hsa-miR-4745-3p hsa-miR-130a-5p hsa-miR-545-3p hsa-miR-607 hsa-miR-519b-5p hsa-miR-6835-3p hsa-miR-192-3p hsa-miR-6782-5p hsa-miR-4731-3p hsa-miR-4762-3p hsa-miR-6868-5p hsa-miR-6886-3p hsa-miR-582-5p hsa-miR-625-5p hsa-miR-4676-3p
hsa-miR-559 hsa-miR-3135b hsa-miR-4697-5p hsa-miR-3618 hsa-miR-567 hsa-miR-4692 hsa-miR-3200-5p hsa-miR-127-5p hsa-miR-1247-5p hsa-miR-125b-1-3p hsa-miR-548ak hsa-miR-4664-5p hsa-miR-888-3p hsa-miR-3606-5p hsa-miR-518d-5p hsa-miR-568 hsa-miR-376a-3p hsa-miR-455-3p hsa-miR-122-5p hsa-miR-335-5p hsa-miR-3617-5p hsa-miR-1-3p hsa-miR-548p hsa-miR-4666a-3p hsa-miR-922
hsa-miR-616-5p hsa-miR-4747-5p hsa-miR-1262 hsa-miR-8059 hsa-miR-593-3p hsa-miR-377-3p hsa-miR-6796-3p hsa-miR-6750-5p hsa-miR-1225-3p hsa-miR-548d-3p hsa-miR-942-5p hsa-miR-6803-5p hsa-miR-762 hsa-miR-377-5p hsa-miR-637 hsa-miR-1178-3p hsa-miR-651-5p hsa-miR-2054 hsa-miR-644a hsa-miR-4430 hsa-miR-210-3p hsa-miR-4446-5p hsa-miR-302c-3p hsa-miR-6133 hsa-miR-6736-5p
hsa-miR-8055 hsa-miR-4258 hsa-miR-4458 hsa-miR-2117 hsa-miR-5194 hsa-miR-1206 hsa-miR-375-3p hsa-miR-1270 hsa-miR-4477a hsa-miR-3620-3p hsa-miR-514a-3p hsa-miR-148b-3p hsa-miR-4694-3p hsa-miR-5007-5p hsa-miR-744-5p hsa-miR-8085 hsa-miR-1468-3p hsa-miR-146a-3p hsa-miR-382-5p hsa-miR-338-3p hsa-miR-6090 hsa-miR-6769b-3p hsa-miR-615-3p hsa-miR-526b-5p hsa-miR-381-5p
hsa-miR-2116-3p hsa-miR-6132 hsa-miR-616-3p hsa-miR-208a-5p hsa-miR-1299 hsa-miR-654-5p hsa-miR-5692a hsa-miR-548o-3p hsa-miR-3910 hsa-miR-4288 hsa-miR-6716-5p hsa-miR-185-5p hsa-miR-7156-3p hsa-miR-7703 hsa-miR-3689a-5p hsa-miR-411-3p hsa-miR-181a-2-3p hsa-miR-485-3p hsa-miR-376b-3p hsa-miR-4423-5p hsa-miR-9500 hsa-miR-5006-3p hsa-miR-601 hsa-miR-3689b-5p hsa-miR-3178
hsa-miR-6832-5p hsa-miR-6779-5p hsa-miR-3681-3p hsa-miR-6728-5p hsa-miR-612 hsa-miR-143-3p hsa-miR-5697 hsa-miR-6747-3p hsa-miR-190a-3p hsa-miR-548ae-5p hsa-miR-4652-5p hsa-miR-3121-5p hsa-miR-30e-3p hsa-miR-7-2-3p hsa-miR-1293 hsa-miR-6827-5p hsa-miR-1249-5p hsa-miR-1252-3p hsa-miR-6507-3p hsa-miR-4294 hsa-miR-6073 hsa-miR-6769a-5p hsa-miR-1180-3p hsa-miR-1909-3p hsa-miR-548au-5p
hsa-miR-630 hsa-miR-4531 hsa-miR-331-5p hsa-miR-23b-3p hsa-miR-6500-3p hsa-miR-520a-3p hsa-miR-504-5p hsa-miR-5001-3p hsa-miR-5008-5p hsa-miR-92b-3p hsa-miR-556-5p hsa-miR-505-3p hsa-miR-4273 hsa-miR-223-5p hsa-miR-6882-3p hsa-miR-548k hsa-miR-7112-3p hsa-miR-3612 hsa-miR-937-5p hsa-miR-663a hsa-miR-3156-3p hsa-miR-1343-3p hsa-miR-2467-5p hsa-miR-518c-3p hsa-miR-6879-3p
hsa-miR-200b-5p hsa-miR-6081 hsa-miR-4520-3p hsa-miR-1290 hsa-miR-6811-5p hsa-miR-6736-3p hsa-miR-5003-3p hsa-miR-379-5p hsa-miR-2052 hsa-miR-6130 hsa-miR-1193 hsa-miR-633 hsa-miR-4762-5p hsa-miR-487b-5p hsa-miR-4701-5p hsa-miR-758-3p hsa-miR-185-3p hsa-miR-7111-3p hsa-miR-6776-5p hsa-miR-4447 hsa-miR-449a hsa-miR-4727-5p hsa-miR-9-5p hsa-miR-5579-5p hsa-miR-6722-3p
hsa-miR-4802-3p hsa-miR-128-3p hsa-miR-1250-3p hsa-miR-23a-5p hsa-miR-5189-5p hsa-miR-4665-5p hsa-miR-548h-3p hsa-miR-1825 hsa-miR-3184-5p hsa-miR-499a-3p hsa-miR-4423-3p hsa-miR-4503 hsa-miR-629-5p hsa-miR-4670-3p hsa-miR-548t-5p hsa-miR-520h hsa-miR-365a-5p hsa-miR-548a-3p hsa-miR-6873-5p hsa-miR-6504-5p hsa-miR-1277-3p hsa-miR-1228-3p hsa-miR-3689f hsa-miR-548f-3p hsa-miR-519c-5p
hsa-miR-4511 hsa-miR-1324 hsa-miR-324-5p hsa-miR-520f-3p hsa-miR-3152-3p hsa-miR-1304-3p hsa-miR-5089-5p hsa-miR-7843-5p hsa-miR-7973 hsa-miR-4774-3p hsa-miR-7977 hsa-miR-3662 hsa-miR-5572 hsa-miR-6770-5p hsa-miR-130b-3p hsa-miR-675-5p hsa-miR-32-5p hsa-miR-3175 hsa-miR-4711-3p hsa-miR-1227-5p hsa-miR-374b-5p hsa-miR-4804-3p hsa-miR-342-5p hsa-miR-3924 hsa-let-7f-2-3p
hsa-miR-5580-5p hsa-miR-6836-5p hsa-miR-367-3p hsa-miR-152-3p hsa-miR-4433a-3p hsa-miR-203a-5p hsa-let-7c-5p hsa-miR-583 hsa-miR-548bb-5p hsa-miR-4701-3p hsa-miR-5011-5p hsa-miR-6777-5p hsa-miR-4254 hsa-miR-635 hsa-miR-424-5p hsa-miR-328-5p hsa-miR-3927-3p hsa-miR-6775-3p hsa-miR-4500 hsa-let-7g-5p hsa-miR-4443 hsa-miR-208b-3p hsa-miR-608 hsa-miR-6792-3p hsa-miR-6086
hsa-miR-106a-5p hsa-miR-4328 hsa-miR-3126-5p hsa-miR-548x-3p hsa-miR-8068 hsa-miR-4433b-3p hsa-miR-1245a hsa-miR-4320 hsa-miR-23c hsa-miR-8054 hsa-miR-494-3p hsa-miR-6767-3p hsa-miR-4712-3p hsa-miR-4445-5p hsa-miR-3202 hsa-miR-206 hsa-miR-7112-5p hsa-miR-6127 hsa-miR-4482-3p hsa-miR-4472 hsa-miR-6890-5p hsa-miR-5002-3p hsa-miR-208a-3p hsa-miR-6823-5p hsa-miR-3926
hsa-miR-4638-5p hsa-miR-591 hsa-miR-208b-5p hsa-miR-329-5p hsa-miR-504-3p hsa-miR-5187-3p hsa-miR-382-3p hsa-miR-6875-5p hsa-miR-6745 hsa-miR-6078 hsa-miR-3659 hsa-miR-6731-5p hsa-let-7a-5p hsa-miR-877-5p hsa-miR-4763-5p hsa-miR-6774-5p hsa-miR-28-5p hsa-miR-4786-5p hsa-miR-6737-5p hsa-miR-891b hsa-let-7a-3p hsa-miR-6848-5p hsa-miR-1303 hsa-miR-4722-5p hsa-miR-218-5p
hsa-miR-5580-3p hsa-miR-22-5p hsa-miR-367-5p hsa-miR-6799-5p hsa-miR-610 hsa-miR-761 hsa-miR-449b-5p hsa-miR-95-5p hsa-miR-510-5p hsa-miR-98-3p hsa-miR-6737-3p hsa-miR-548aq-5p hsa-miR-4781-3p hsa-miR-5700 hsa-miR-4293 hsa-miR-4731-5p hsa-miR-4530 hsa-miR-3154 hsa-miR-4739 hsa-miR-1179 hsa-miR-511-3p hsa-miR-146b-5p hsa-miR-7159-3p hsa-miR-186-3p hsa-miR-6126
hsa-miR-599 hsa-miR-597-3p hsa-miR-193a-3p hsa-miR-6501-5p hsa-miR-6727-3p hsa-miR-1323 hsa-miR-520b-3p hsa-miR-4663 hsa-miR-1256 hsa-miR-6812-5p hsa-miR-340-5p hsa-miR-3162-5p hsa-miR-6888-3p hsa-miR-6829-3p hsa-miR-3920 hsa-miR-526a-5p hsa-miR-5691 hsa-miR-1279 hsa-miR-6836-3p hsa-miR-4517 hsa-miR-892c-3p hsa-miR-505-5p hsa-miR-376c-3p hsa-miR-129-2-3p hsa-miR-4685-5p
hsa-miR-6889-5p hsa-miR-517c-3p hsa-miR-374a-3p hsa-miR-4452 hsa-miR-603 hsa-miR-4728-5p hsa-miR-132-3p hsa-miR-302d-3p hsa-miR-4481 hsa-miR-302a-3p hsa-miR-1251-3p hsa-miR-3165 hsa-miR-191-5p hsa-miR-625-3p hsa-miR-3658 hsa-miR-4643 hsa-miR-5704 hsa-miR-548ah-3p hsa-miR-4451 hsa-miR-320a-3p hsa-miR-4740-3p hsa-miR-6870-3p hsa-miR-4755-5p hsa-miR-6813-5p hsa-miR-889-3p
hsa-miR-6752-5p hsa-miR-3065-5p hsa-miR-129-5p hsa-miR-301a-3p hsa-miR-6868-3p hsa-miR-149-5p hsa-miR-6878-3p hsa-miR-5193 hsa-miR-6866-3p hsa-miR-96-5p hsa-miR-508-5p hsa-miR-493-3p hsa-miR-664a-3p hsa-miR-548am-5p hsa-miR-200c-5p hsa-miR-3128 hsa-miR-6891-5p hsa-miR-6809-5p hsa-miR-6720-5p hsa-miR-6763-5p hsa-miR-646 hsa-miR-3064-5p hsa-miR-4650-5p hsa-miR-328-3p hsa-miR-4650-3p
hsa-miR-6875-3p hsa-miR-135a-5p hsa-miR-101-5p hsa-miR-6839-5p hsa-miR-3152-5p hsa-miR-6785-5p hsa-miR-548d-5p hsa-miR-4514 hsa-miR-4716-3p hsa-miR-1234-3p hsa-miR-6807-5p hsa-miR-6749-3p hsa-miR-378a-5p hsa-miR-193b-5p hsa-miR-325 hsa-miR-100-5p hsa-miR-4704-3p hsa-miR-5094 hsa-miR-6726-5p hsa-miR-7150 hsa-miR-589-5p hsa-miR-4303 hsa-miR-196a-5p hsa-miR-199a-5p hsa-miR-106b-5p
hsa-miR-2392 hsa-miR-6812-3p hsa-miR-6516-3p hsa-miR-1244 hsa-miR-28-3p hsa-miR-621 hsa-miR-652-3p hsa-miR-548bb-3p hsa-miR-452-3p hsa-miR-324-3p hsa-miR-5010-3p hsa-miR-522-5p hsa-miR-550a-3p hsa-miR-8062 hsa-miR-6887-5p hsa-miR-3187-5p hsa-miR-424-3p hsa-miR-8067 hsa-miR-6515-5p hsa-miR-4695-5p hsa-miR-548e-3p hsa-miR-6754-5p hsa-miR-1247-3p hsa-miR-3941 hsa-miR-6890-3p
hsa-miR-4772-5p hsa-miR-6852-5p hsa-miR-4786-3p hsa-miR-15a-3p hsa-miR-650 hsa-miR-498-5p hsa-miR-136-3p hsa-miR-455-5p hsa-miR-3183 hsa-miR-6739-5p hsa-miR-29c-3p hsa-let-7i-5p hsa-miR-518f-5p hsa-miR-576-3p hsa-miR-1185-2-3p hsa-miR-3609 hsa-miR-891a-3p hsa-miR-4524b-3p hsa-miR-6801-5p hsa-miR-500a-5p hsa-miR-543 hsa-miR-4252 hsa-miR-6808-5p hsa-miR-4255 hsa-miR-4641
hsa-miR-939-3p hsa-miR-512-5p hsa-miR-3121-3p hsa-miR-3921 hsa-miR-423-3p hsa-miR-1296-5p hsa-miR-6722-5p hsa-miR-196b-5p hsa-miR-670-3p hsa-miR-548f-5p hsa-miR-6743-3p hsa-miR-6513-3p hsa-miR-219a-1-3p hsa-miR-1298-5p hsa-miR-623 hsa-miR-548av-3p hsa-miR-4678 hsa-miR-744-3p hsa-miR-141-3p hsa-miR-4446-3p hsa-miR-605-5p hsa-miR-3122 hsa-miR-605-3p hsa-miR-3129-5p hsa-miR-3529-3p
hsa-miR-4271 hsa-miR-411-5p hsa-miR-7153-5p hsa-miR-487a-3p hsa-miR-26a-1-3p hsa-miR-7156-5p hsa-miR-301b-5p hsa-miR-6779-3p hsa-miR-1292-3p hsa-miR-3194-3p hsa-miR-4316 hsa-miR-4455 hsa-miR-545-5p hsa-miR-522-3p hsa-miR-4327 hsa-miR-6748-5p hsa-miR-31-3p hsa-miR-5690 hsa-miR-3945 hsa-miR-6499-5p hsa-miR-144-5p hsa-miR-7974 hsa-miR-3918 hsa-miR-4525 hsa-miR-939-5p
hsa-miR-6822-5p hsa-miR-548i hsa-miR-452-5p hsa-let-7f-5p hsa-miR-450a-2-3p hsa-miR-6509-3p hsa-miR-6511b-3p hsa-miR-766-3p hsa-miR-4755-3p hsa-miR-6859-5p hsa-miR-4305 hsa-miR-300 hsa-miR-561-3p hsa-miR-5692b hsa-miR-6885-5p hsa-miR-3663-5p hsa-miR-7157-3p hsa-miR-4729 hsa-miR-4791 hsa-miR-6839-3p hsa-miR-548ap-5p hsa-miR-6514-5p hsa-miR-5680 hsa-miR-4763-3p hsa-miR-3666
hsa-miR-519b-3p hsa-miR-373-5p hsa-miR-30a-3p hsa-miR-1301-3p hsa-miR-150-5p hsa-miR-486-3p hsa-miR-147a hsa-miR-5089-3p hsa-miR-149-3p hsa-miR-425-3p hsa-miR-1273h-5p hsa-miR-6733-5p hsa-miR-6821-3p hsa-miR-6791-3p hsa-miR-524-5p hsa-miR-1208 hsa-miR-4735-5p hsa-miR-1910-3p hsa-miR-7110-5p hsa-miR-6746-5p hsa-miR-4725-3p hsa-miR-7154-3p hsa-miR-671-5p hsa-miR-4537 hsa-miR-211-3p
hsa-miR-516a-3p hsa-miR-5587-5p hsa-miR-33a-3p hsa-miR-5047 hsa-miR-103a-3p hsa-miR-3660 hsa-miR-4483 hsa-miR-378a-3p hsa-miR-17-5p hsa-miR-6792-5p hsa-miR-892a hsa-miR-588 hsa-miR-3691-3p hsa-miR-4766-5p hsa-miR-5582-3p hsa-miR-671-3p hsa-miR-4689 hsa-miR-4736 hsa-miR-203a-3p hsa-miR-1343-5p hsa-miR-200c-3p hsa-miR-3199 hsa-miR-4422 hsa-miR-205-3p hsa-miR-5192
hsa-miR-5003-5p hsa-miR-212-3p hsa-miR-3159 hsa-miR-548as-5p hsa-miR-6794-5p hsa-miR-4269 hsa-miR-6765-5p hsa-miR-215-3p hsa-miR-4705 hsa-miR-4709-3p hsa-miR-30e-5p hsa-miR-449c-3p hsa-miR-10a-5p hsa-miR-587 hsa-miR-3667-3p hsa-miR-6884-3p hsa-miR-450b-3p hsa-miR-6858-5p hsa-miR-6864-3p hsa-miR-454-3p hsa-miR-4449 hsa-miR-6511a-3p hsa-miR-1237-3p hsa-miR-887-3p hsa-miR-3913-5p
hsa-miR-3120-5p hsa-miR-548g-5p hsa-miR-640 hsa-miR-345-5p hsa-miR-365a-3p hsa-miR-18a-3p hsa-miR-5010-5p hsa-miR-532-3p hsa-miR-183-5p hsa-miR-5589-5p hsa-miR-379-3p hsa-miR-483-5p hsa-miR-4533 hsa-miR-6835-5p hsa-miR-219a-5p hsa-miR-29a-5p hsa-miR-135b-5p hsa-miR-1207-5p hsa-miR-4492 hsa-miR-548as-3p hsa-miR-365b-3p hsa-miR-6878-5p hsa-miR-636 hsa-miR-1199-5p hsa-miR-199b-5p
hsa-miR-138-5p hsa-miR-4297 hsa-miR-4723-3p hsa-miR-155-5p hsa-miR-548o-5p hsa-miR-6883-3p hsa-miR-3664-5p hsa-miR-4632-5p hsa-miR-6883-5p hsa-miR-548ae-3p hsa-miR-4267 hsa-miR-6760-5p hsa-miR-519e-5p hsa-miR-5197-5p hsa-miR-18a-5p hsa-miR-4779 hsa-miR-6514-3p hsa-miR-4484 hsa-miR-6840-5p hsa-miR-548au-3p hsa-miR-4659a-3p hsa-miR-3935 hsa-miR-519a-5p hsa-miR-548n hsa-miR-6787-3p
hsa-miR-766-5p hsa-miR-138-1-3p hsa-miR-651-3p hsa-miR-1294 hsa-miR-7-1-3p hsa-miR-31-5p hsa-miR-3689a-3p hsa-miR-573 hsa-miR-6864-5p hsa-miR-520c-5p hsa-miR-6833-5p hsa-miR-5683 hsa-miR-6512-5p hsa-miR-508-3p hsa-miR-516b-3p hsa-miR-150-3p hsa-miR-421 hsa-miR-5693 hsa-miR-4697-3p hsa-miR-29a-3p hsa-miR-4264 hsa-miR-6083 hsa-miR-877-3p hsa-miR-664b-3p hsa-miR-3664-3p
hsa-miR-6797-5p hsa-miR-3529-5p hsa-miR-497-5p hsa-miR-586 hsa-miR-4286 hsa-miR-6847-5p hsa-miR-6131 hsa-miR-1972 hsa-miR-7515 hsa-miR-147b-3p hsa-miR-5196-3p hsa-miR-638 hsa-miR-548ar-3p hsa-miR-548v hsa-miR-632 hsa-miR-5008-3p hsa-miR-7850-5p hsa-miR-4438 hsa-miR-183-3p hsa-miR-4487 hsa-miR-3689c hsa-miR-548ab hsa-miR-624-3p hsa-miR-1267 hsa-miR-3976
hsa-miR-7107-5p hsa-miR-6768-3p hsa-miR-3917 hsa-miR-627-3p hsa-miR-6837-5p hsa-miR-4478 hsa-miR-4797-3p hsa-miR-30b-3p hsa-miR-6499-3p hsa-miR-541-3p hsa-miR-7109-5p hsa-miR-548x-5p hsa-miR-7844-5p hsa-miR-6756-5p hsa-miR-1538 hsa-miR-7160-5p hsa-miR-129-1-3p hsa-miR-6842-3p hsa-miR-1321 hsa-miR-6840-3p hsa-miR-1233-5p hsa-miR-193b-3p hsa-miR-25-5p hsa-miR-4529-5p hsa-miR-29b-3p
hsa-miR-495-5p hsa-miR-124-5p hsa-miR-6733-3p hsa-miR-4797-5p hsa-miR-381-3p hsa-miR-769-3p hsa-miR-188-5p hsa-miR-32-3p hsa-miR-1255a hsa-miR-3929 hsa-miR-3190-3p hsa-miR-20b-5p hsa-miR-3190-5p hsa-miR-3120-3p hsa-miR-3934-5p hsa-miR-4491 hsa-miR-423-5p hsa-miR-767-5p hsa-miR-3692-3p hsa-miR-661 hsa-miR-3978 hsa-miR-499b-3p hsa-miR-4653-5p hsa-miR-548ac hsa-miR-383-3p
hsa-miR-5681b hsa-miR-4745-5p hsa-miR-320b hsa-miR-1285-3p hsa-miR-1272 hsa-miR-99a-3p hsa-miR-1322 hsa-miR-5581-5p hsa-miR-105-5p hsa-miR-499a-5p hsa-miR-5583-3p hsa-miR-3201 hsa-miR-4659b-3p hsa-miR-4522 hsa-miR-17-3p hsa-miR-3157-5p hsa-miR-2053 hsa-miR-4796-3p hsa-miR-92a-2-5p hsa-miR-4300 hsa-miR-302a-5p hsa-miR-204-5p hsa-miR-7151-5p hsa-miR-93-3p hsa-miR-4683
hsa-miR-569 hsa-miR-4748 hsa-miR-4751 hsa-miR-4528 hsa-miR-30c-1-3p hsa-miR-5787 hsa-miR-4768-5p hsa-miR-6778-5p hsa-miR-3671 hsa-miR-224-5p hsa-miR-548ad-5p hsa-miR-4741 hsa-miR-4323 hsa-miR-5004-3p hsa-miR-5685 hsa-miR-4712-5p hsa-miR-4799-3p hsa-miR-6165 hsa-miR-4782-3p hsa-miR-1304-5p hsa-miR-4263 hsa-miR-20a-5p hsa-miR-6843-3p hsa-miR-6089 hsa-miR-98-5p
hsa-miR-23a-3p hsa-miR-544a hsa-miR-520d-3p hsa-miR-19b-2-5p hsa-miR-769-5p hsa-miR-520d-5p hsa-miR-656-3p hsa-miR-548e-5p hsa-miR-516b-5p hsa-miR-4524b-5p hsa-miR-520g-3p hsa-miR-4684-5p hsa-miR-6881-3p hsa-miR-4649-3p hsa-miR-140-3p hsa-miR-4276 hsa-miR-3148 hsa-miR-5007-3p hsa-miR-1296-3p hsa-miR-4673 hsa-miR-99b-3p hsa-miR-302e hsa-miR-6088 hsa-miR-3173-3p hsa-miR-216a-3p
hsa-miR-4735-3p hsa-miR-6848-3p hsa-miR-6516-5p hsa-miR-1236-3p hsa-miR-6513-5p hsa-miR-3680-5p hsa-miR-4691-5p hsa-miR-576-5p hsa-miR-3688-3p hsa-miR-503-5p hsa-miR-6515-3p hsa-miR-3665 hsa-miR-4441 hsa-miR-3065-3p hsa-miR-4761-5p hsa-miR-27a-3p hsa-miR-219b-3p hsa-miR-7111-5p hsa-miR-202-3p hsa-miR-3187-3p hsa-miR-6766-5p hsa-miR-6817-3p hsa-miR-770-5p hsa-miR-2116-5p hsa-miR-7106-5p
hsa-miR-24-3p hsa-miR-506-3p hsa-miR-8082 hsa-miR-182-3p hsa-miR-199b-3p hsa-miR-3143 hsa-miR-5696 hsa-miR-887-5p hsa-miR-5586-3p hsa-miR-1227-3p hsa-miR-571 hsa-miR-6780a-5p hsa-miR-6880-5p hsa-miR-23b-5p hsa-miR-548z hsa-miR-579-3p hsa-miR-6511a-5p hsa-miR-1914-3p hsa-miR-6838-5p hsa-miR-548j-3p hsa-miR-449b-3p hsa-miR-4519 hsa-miR-107 hsa-miR-151a-5p hsa-miR-302f
hsa-miR-500a-3p hsa-miR-1224-3p hsa-miR-181a-5p hsa-miR-2110 hsa-miR-7162-5p hsa-miR-523-5p hsa-miR-3160-3p hsa-miR-320e hsa-miR-92a-1-5p hsa-miR-194-5p hsa-miR-4504 hsa-miR-4428 hsa-miR-1277-5p hsa-miR-6759-3p hsa-miR-548az-5p hsa-miR-6732-5p hsa-miR-6773-3p hsa-miR-6771-5p hsa-miR-4639-5p hsa-miR-141-5p hsa-miR-429 hsa-miR-4284 hsa-miR-374a-5p hsa-miR-323a-5p hsa-miR-6865-3p
hsa-miR-3188 hsa-miR-223-3p hsa-miR-4769-3p hsa-miR-495-3p hsa-miR-4738-3p hsa-miR-1185-1-3p hsa-miR-4723-5p hsa-miR-6504-3p hsa-miR-1228-5p hsa-miR-4720-3p hsa-miR-548at-5p hsa-miR-4720-5p hsa-miR-5196-5p hsa-miR-4679 hsa-miR-200b-3p hsa-miR-6860 hsa-miR-4307 hsa-miR-6755-5p hsa-miR-3619-5p hsa-miR-6818-5p hsa-miR-5009-3p hsa-miR-6501-3p hsa-miR-4324 hsa-miR-6861-5p hsa-miR-19a-3p
hsa-miR-3616-5p hsa-miR-551b-5p hsa-miR-920 hsa-miR-301a-5p hsa-miR-2113 hsa-miR-6511b-5p hsa-miR-4644 hsa-miR-139-5p hsa-miR-6817-5p hsa-miR-214-5p hsa-miR-6809-3p hsa-miR-5681a hsa-miR-3151-3p hsa-miR-542-3p hsa-miR-200a-3p hsa-miR-592 hsa-miR-765 hsa-miR-92a-3p hsa-miR-6085 hsa-miR-19a-5p hsa-miR-3679-3p hsa-miR-3125 hsa-miR-4645-5p hsa-miR-501-5p hsa-miR-509-3p
hsa-miR-215-5p hsa-miR-544b hsa-miR-152-5p hsa-miR-4756-5p hsa-miR-483-3p hsa-miR-6780b-3p hsa-miR-6769b-5p hsa-miR-548aq-3p hsa-miR-944 hsa-miR-6505-5p hsa-miR-4253 hsa-miR-4793-3p hsa-miR-3943 hsa-miR-30c-5p hsa-miR-5703 hsa-miR-4635 hsa-miR-519a-3p hsa-miR-1248 hsa-miR-6830-5p hsa-miR-622 hsa-miR-4640-5p hsa-miR-153-3p hsa-miR-6790-3p hsa-miR-4524a-3p hsa-miR-6851-3p
hsa-miR-6077 hsa-miR-7-5p hsa-miR-329-3p hsa-miR-378j hsa-miR-542-5p hsa-miR-101-3p hsa-miR-3937 hsa-miR-3622a-3p hsa-miR-3140-5p hsa-miR-519c-3p hsa-miR-548g-3p hsa-miR-450a-1-3p hsa-miR-665 hsa-miR-6873-3p hsa-miR-25-3p hsa-miR-1297 hsa-miR-34a-5p hsa-miR-6867-5p hsa-miR-513b-5p hsa-miR-548ao-5p hsa-miR-4782-5p hsa-miR-4651 hsa-miR-4534 hsa-miR-6743-5p hsa-miR-1255b-5p
hsa-miR-539-5p hsa-miR-3689e hsa-miR-34c-5p hsa-miR-558 hsa-miR-5582-5p hsa-miR-3192-3p hsa-miR-4505 hsa-miR-548aj-3p hsa-miR-103b hsa-miR-361-5p hsa-miR-432-5p hsa-miR-491-3p hsa-miR-4781-5p hsa-miR-6851-5p hsa-miR-4776-3p hsa-miR-4772-3p hsa-miR-6128 hsa-miR-5688 hsa-miR-3182 hsa-miR-7162-3p hsa-miR-548az-3p hsa-miR-3145-5p hsa-miR-548j-5p hsa-miR-433-3p hsa-miR-30c-2-3p
hsa-miR-5591-5p hsa-miR-7854-3p
